ZNF484 (zinc finger protein 484)
Homo sapiens, ChEA3, Enrichr query co-occurrence library

Content: the 300 genes that most often appear with the factor in gene lists submitted for enrichment analysis

Co-occurring genes (298):
EGR1, NCOA3, LCOR, ARRDC3, CHD9, PHF3, DMXL1, PTP4A3, CHD6, BIRC6, BAZ2B, SRCAP, IL6ST, ARID2, CADPS2, ZBTB38, ATRX, INSL6, CREBRF, KLF12, ZNF254, ZNF292, HIF1A, RICTOR, ID1,
TCF7L2, SAMD9, COLEC11, ASPM, KLHL24, DENND1B, SMCHD1, PHC3, DDIT4, FOS, TNRC6B, ZNF507, ZDBF2, BRWD3, ZKSCAN8, EDEM3, AURKB, N4BP2, INO80D, OXR1, PDPK1, PRKCSH, CXCL10, BHLHE40, OSER1,
FEM1C, SERPINB8, ATF3, LNPEP, TET2, MON2, ZBTB41, ZFP37, ABCA1, JUN, NFAT5, BIRC3, SKIL, CPEB4, AKAP11, EFNA2, PRDM2, NF1, PTBP2, DNAJB14, KLHL28, ARID4B, ZNF510, LRIG1, PLK2,
ZNF518A, ATOSA, GDF15, CDK6, UTRN, HDAC9, VPS13A, SETX, ZNF493, NBEA, SNX16, PCDHB16, PDE4D, ZNF678, ELF2, SENP7, MAN2A1, ABLIM1, ZNF184, ZNF33A, H2BC5, ZNF267, SLC7A11, JMJD1C, CTDSP2,
ARAP2, LRP6, ATF7IP, DDIT3, TAOK1, ASXL2, ZBTB20, ERCC6L2, ZNF708, DST, HHAT, FRYL, SMARCAD1, ETNK1, VPS13C, XRN1, TOGARAM1, NECTIN3, ZNF644, KNL1, HOOK2, AHR, PTPN18, SLC4A7, NEK7,
FZD9, BRWD1, ZNF845, ANKRD50, PLAG1, NFE2L3, ARID5B, SACS, CEMIP2, ARHGAP42, ZNF570, FAM135A, SLC39A10, RGS2, MGAM, ASH1L, ZNF92, CNOT6L, RAB30, MYCBP2, BBX, ZNF791, ZNF611, EPRS1, UBR3,
NR4A2, PDE4DIP, KCNMB3, AKAP9, TNFAIP3, JMY, TP53INP1, ZNF91, RIPOR2, CTDSPL2, ID3, HOOK3, HELZ, CCNT1, ZNF12, FER, ZNF776, PGAP1, ZBTB10, DNAJB4, ATM, ARID4A, TRPS1, DUSP5, RESF1,
ZNF772, DOCK10, ABL2, UHMK1, HERC1, CEP97, ZNF615, CNTRL, JAG1, BCLAF1, SGK1, RALGAPA1, KIF27, INTS6, FNDC3A, RFX3, TBL1XR1, PLA2G4A, RBAK, NRIP1, CHD1, ANXA1, ZNF529, VPS13B, ZNF148,
ST8SIA4, PRKACB, COL12A1, ARHGAP12, BMPR2, TIPARP, TLR4, PIK3C2A, PHIP, RFX7, HELB, LATS1, LPP, ZNF451, GDNF, ZBTB6, MBNL1, PXDN, STARD13, DDX60, ZFHX3, ATP7A, PRDM1, PANK3, CBLB,
ABCB1, ZNF124, RC3H2, MAFB, HOOK1, KLHL15, PUS7L, SMIM29, PMAIP1, QKI, ZNF426, NBEAL1, AHNAK, CEP350, NOTCH2, VSIG2, BRCA2, CD109, NUAK1, SYNE1, SHPRH, RAPGEF6, IFIT3, ZNF14, TTC14,
MANEA, KMT2C, DHX8, AEBP2, TENT5A, GCC2, ATAD2B, PARP8, KPNA5, USF3, PIK3R3, SESN3, DPYSL2, STXBP5, ANKRD36, ITGB8, XPO4, PARP14, ANKRD12, PTAR1, BLTP1, HECA, SYDE2, RNF38, PDE4B,
IGF1R, RSF1, GNPDA1, PELI1, ITSN2, ZFYVE16, WDR36, TLE4, CDKN1A, DHX15, POU2F1, ETV3, CREB5, SORL1, CDKL5, MYC, ALCAM, HECTD2, ZNF141, ZNF221, ZNF460, ZNF827, FOXN2
